Organism: Pseudomonas aeruginosa PAO1
Source: Gene Ontology annotations
Aspect: molecular function
Evidence codes: IBA biological aspect of ancestor; IDA direct assay; IEA electronic annotation; IMP mutant phenotype; ISS sequence or structural similarity

Genes annotated directly (12):
- azu (azurin): enables, IMP PMID:14758526
- cynT (carbonic anhydrase): enables, IDA PMID:23728627; IEA
- gloA: enables, IDA PMID:17513180
- kynB (kynurenine formamidase KynB): enables, IDA PMID:24942958; IEA
- PA1521 (guanine deaminase): enables, IEA; IBA
- adhC (alcohol dehydrogenase): enables, IEA; IBA
- ureG (urease accessory protein UreG): enables, ISS PMID:15542602
- PA0006 (D-glycero-beta-D-manno-heptose-1,7-bisphosphate 7-phosphatase): enables, ISS
- PA4676 (carbonic anhydrase): enables, IDA PMID:23728627; IEA
- PA0134 (guanine deaminase): enables, IEA; IBA
- PA5498 (adhesin): enables, IDA PMID:26290475
- PA0102 (carbonic anhydrase): enables, IDA PMID:23728627; IEA

Genes annotated directly: enables, IEA (72):
- PA2827 (methionine sulfoxide reductase B)
- plcB (phospholipase C)
- PA1683 (methylthioribulose-1-phosphate dehydratase)
- metH (B12-dependent methionine synthase)
- hutI (imidazolonepropionase)
- rpmJ1
- gltX (glutamate--tRNA ligase)
- PA3054 (hypothetical protein)
- pqqF (coenzyme PQQ synthesis protein F)
- dnaJ (molecular chaperone DnaJ)
- PA2275 (alcohol dehydrogenase)
- pdxA (4-hydroxythreonine-4-phosphate dehydrogenase)
- PA2158 (alcohol dehydrogenase)
- uvrA (excinuclease ABC subunit A)
- PA4097 (alcohol dehydrogenase)
- htpX (protease HtpX)
- PA2188 (alcohol dehydrogenase)
- metE (5-methyltetrahydropteroyltriglutamate--homocysteine methyltransferase)
- qor (oxygen-dependent quinone oxidoreductase)
- PA2839 (hypothetical protein)
- priA (primosome assembly protein PriA)
- folE2 (GTP cyclohydrolase I)
- mutM (formamidopyrimidine-DNA glycosylase)
- dnaG (DNA primase)
- PA3247 (aminopeptidase)
- PA4577 (hypothetical protein)
- rpoC (DNA-directed RNA polymerase subunit beta')
- fda (fructose-1,6-bisphosphate aldolase)
- ileS (isoleucine--tRNA ligase)
- hisI (phosphoribosyl-AMP cyclohydrolase)
- clpX (ATP-dependent protease ATP-binding subunit ClpX)
- nrdR (transcriptional regulator NrdR)
- rne (ribonuclease E)
- PA4530 (zinc-binding protein)
- PA4425 (phosphoheptose isomerase)
- PA4153 (2,3-butanediol dehydrogenase)
- ribD (riboflavin-specific deaminase/reductase)
- PA3567 (oxidoreductase)
- PA4870 (hypothetical protein)
- alaS (alanine--tRNA ligase)
- ftsH (cell division protein FtsH)
- ptrB (repressor PtrB)
- PA5536 (hypothetical protein)
- aruE (succinylglutamate desuccinylase)
- PA1823 (NADH pyrophosphatase)
- PA0148 (adenosine deaminase)
- PA2119 (alcohol dehydrogenase)
- PA3767 (hypothetical protein)
- PA2831 (hypothetical protein)
- fdhA (glutathione-independent formaldehyde dehydrogenase)
- thiC (thiamine biosynthesis protein ThiC)
- accD (acetyl-CoA carboxylase carboxyltransferase subunit beta)
- dapE (succinyl-diaminopimelate desuccinylase)
- PA3982 (metalloprotease)
- folE1 (GTP cyclohydrolase I)
- ribA (GTP cyclohydrolase II)
- PA4724 (glutamyl-Q tRNA(Asp) synthetase)
- cysS (cysteine--tRNA ligase)
- dksA (suppressor protein DksA)
- PA0820 (hypothetical protein)
- pepN (aminopeptidase)
- ada (O6-methylguanine-DNA methyltransferase)
- PA3596 (methylated-DNA--protein-cysteine methyltransferase)
- adhA (alcohol dehydrogenase)
- PA0976 (7-cyano-7-deazaguanine synthase)
- PA1125 (NAD-dependent protein deacylase)
- PA1005 (hypothetical protein)
- aprA (alkaline metalloproteinase)
- PA2499 (deaminase)
- hisD (histidinol dehydrogenase)
- pyrC (dihydroorotase)
- PA1189 (Zn-dependent metalloprotease)

Genes annotated directly: enables, IBA (7):
fur, np20, PA0639, PA2102, PA2945, PA4604, PA5532

GO term: zinc ion binding
Binding to a zinc ion (Zn).
Identifier: GO:0008270
Synonyms: zinc binding; Zn binding
Parent terms: is a transition metal ion binding
